Relations of Homo sapiens SEC16B in MSigDB transcription factor motif sets, through Pathway Commons

SEC16B has its expression controlled by AR; GATA1; HNF4A; JUN; MYB; NR2F2; SPI1; ZHX2.